# hsa-miR-135b

Organism: Homo sapiens
Source: miRecords validated targets

Validated targets (1):
- APC (APC regulator of Wnt signaling pathway): PMID 18632633
